Module: transcription regulation in cell development (M49)
Species: Homo sapiens
Database: Blood transcription modules (Li and others, 2014)

Genes (47):
TYROBP VCAN DDIAS SEMA4A ASPM GATA1 FES TMOD1 HMGB2 LYN BRCA1 RXRA KLF1 PAK1 PLXNB2 FBXO5 CCNB1 TRIP13 LILRB1 KNL1 ACHE KIF4A KLF4 TAL1 MSH2
CEBPA SDC2 MYH10 PLCG1 ANK1 BASP1 TYMS SPTA1 ARHGEF12 CDH1 CDK1 TIMP2 CDC20 STMN1 GSN FHL2 LST1 SOD2 ECT2 HBZ SPTB EPB42
